TP63 (tumor protein p63)
Homo sapiens, LncTarD

Positively regulated targets (1):
- LINC01503 (long independently transcribed non-coding RNA 1503): Esophagus squamous cell carcinoma, transcriptional regulation;super-enhancer, cell proliferation(+);cell migration(+);cell invasion(+); PMID 29454790
